Gene list: Tensin phosphotyrosine-binding domain
Species: Homo sapiens
Database: Harmonizome dataset InterPro Predicted Protein Domain Annotations
Link: https://www.ebi.ac.uk/interpro/entry/IPR013625
Set type: protein domain
Association: protein-protein domain associations by sequence similarity to domain signatures
Measurement: association by computational motif search

Genes (8):
TNS1, TNS3, EPS8L3, TNS4, TNS2, EPS8, EPS8L2, EPS8L1
